rna cap binding
Homo sapiens, Harmonizome dataset GO Molecular Function Annotations

Interacting selectively and non-covalently with a 7-methylguanosine (m7G) group or derivative located at the 5' end of an RNA molecule. (Gene Ontology, GO_0000339)

Link: http://amigo.geneontology.org/amigo/term/GO:0000339
Set type: molecular function
Association: gene-molecular function associations from curated gene annotations
Measurement: association by literature curation

Genes (12):
- NCBP2 (nuclear cap binding protein subunit 2)
- NCBP1 (nuclear cap binding protein subunit 1)
- EIF4G3 (eukaryotic translation initiation factor 4 gamma 3)
- LARP1 (La ribonucleoprotein 1, translational regulator)
- SNUPN (snurportin 1)
- EIF4A1 (eukaryotic translation initiation factor 4A1)
- EIF4E2 (eukaryotic translation initiation factor 4E family member 2)
- EIF4E (eukaryotic translation initiation factor 4E)
- AGO2 (argonaute RISC catalytic component 2)
- DCPS (decapping enzyme, scavenger)
- DCP1B (decapping mRNA 1B)
- LSM1 (LSM1 homolog, mRNA degradation associated)
